# Premature Menopause

Organism: Homo sapiens
Source: Harmonizome dataset DisGeNET Gene-Disease Associations
Set type: disease
Association: gene-disease associations curated from genetic association studies
Measurement: genetic association by data aggregation from genome-wide association and other genetic association studies

Genes (270):
AARS2, ABRAXAS1, ACAT2, ACSL6, ACTB, ACVR2B, ADAMTS16, ADAMTS19, ADIPOQ, AFF2, AGFG2, AGTR2, AHR, AIRE, AKT1, ALB, AMH, AMHR2, AR, B4GALNT1, BAX, BBS9, BCKDHB, BDNF, BMP15,
BMP2, BMP4, BMPR1B, BMPR2, BNC1, BRCA1, BRCA2, BRD2, BRSK1, C6orf47, CALCA, CASP10, CAV1, CBX2, CD19, CD38, CD63, CDH23, CDK1, CDKN1B, CEP164, CEP290, CER1, CHDH, CIDEB,
CITED2, CNTNAP2, COMT, CPEB1, CRP, CSF1R, CXCL12, CXCR4, CYB5A, CYP19A1, CYP2B6, CYP2C19, CYP7A1, CYP8B1, DACH2, DAZL, DBH, DCAF17, DCTN6, DDX3X, DGAT2, DIAPH2, DKK1, DLX5, DLX6,
DMC1, EIF2B1, EIF2B2, EIF2B3, EIF2B4, EIF2B5, EIF2S2, EIF4ENIF1, ERAL1, ERCC6, ERN1, ESR1, ESR2, EXO1, F9, FANCA, FAS, FASLG, FIGLA, FMR1, FOXE1, FOXL2, FOXO1, FOXO3, FOXO4,
FSHB, FSHR, FST, GADD45B, GAL, GALT, GC, GCG, GDF9, GPR3, HACD1, HARS2, HDX, HELQ, HFM1, HLA-DRB1, HMGCR, HNF1B, HSD17B4, IFI27, IFT54, IGF2R, IL2, IL21, IL4,
IL6, INHA, INSL3, INVS, IQCB1, JAK2, KDR, KHDRBS1, KIT, KITLG, KL, KLK3, LAMC1, LARS2, LGALS1, LHB, LHX8, LIF, LIN28A, LMNA, MAP3K15, MCM3AP, MCM8, MCM9, MEGF8,
MEIOB, MMP2, MRPS22, MSC, MSH4, MSH5, MTHFR, MTOR, MTRR, NANOS3, NBN, NOBOX, NOG, NOTCH1, NOTCH2, NPAS4, NPHP1, NPHP3, NPHP4, NPY2R, NR1H3, NR1H4, NR5A1, NUDT11, NUP107,
OSR2, OXA1L, PACC1, PARP1, PCMT1, PCSK1, PDCD4, PDPK1, PER1, PER2, PGRMC1, PIK3CA, PIK3CB, PIK3CD, PIK3CG, PLA2G4A, PMM2, POF1B, POLD1, POLG, POLR3H, POMC, POU5F1, PRDX2, PREPL,
PRIM1, PRKCD, PRL, PRLR, PSMC3IP, PSMD9, PTEN, PTH2R, PUM1, RASGRP1, REN, RGPD2, RIN2, RPL10, RPS26, RUNX2, S1PR1, SALL4, SDCCAG8, SELENBP1, SEMA6C, SENP1, SERPINE1, SH2B2, SHBG,
SHOX, SIRT1, SKP2, SOHLH1, SOHLH2, SPATA22, SPIDR, SPO11, STAG3, STRA8, SYCE1, TAF4B, TAGLN, TBPL2, TCFL5, TERT, TG, TGFBR2, TGFBR3, TICAM2, TIMM8A, TLK1, TMED7, TMED7-TICAM2, TMEM150B,
TNF, TP63, TPO, TRIM37, TSC1, TSHB, TYMS, USP8, USP9X, VEGFA, VTA1, WDR19, WDR62, WNT4, WT1, XPNPEP2, XPO5, XRCC6, ZNRD2, ZP3

Link: https://www.disgenet.org/browser/0/1/0/C0025322
